# MP_ABNORMAL_OCULOMOTOR_NERVE_MORPHOLOGY

Organism: Mus musculus
Source: MSigDB 2026.2.Mm, Mammalian Phenotype Ontology

any structural anomaly of the third cranial nerve, which normally sends motor fibers to the levator muscles of the eyelid and to the superior rectus, inferior rectus, and inferior oblique muscles of the eye; and also sends parasympathetic efferents to the muscles controlling pupillary constriction and accommodation

Members (14):
- Rpgrip1l (Rpgrip1-like)
- Col4a2 (collagen, type IV, alpha 2)
- Polb (polymerase (DNA directed), beta)
- Efnb1 (ephrin B1)
- Tfap2a (transcription factor AP-2, alpha)
- En1 (engrailed 1)
- Kif21a (kinesin family member 21A)
- Otx2 (orthodenticle homeobox 2)
- Nrp2 (neuropilin 2)
- Phox2a (paired-like homeobox 2a)
- B9d2 (B9 protein domain 2)
- Tubb3 (tubulin, beta 3 class III)
- Nr6a1 (nuclear receptor subfamily 6, group A, member 1)
- Sema3f (sema domain, immunoglobulin domain (Ig), short basic domain, secreted, (semaphorin) 3F)

Exact source: MP:0001061
